Organism: Danio rerio
Source: FishEnrichr library GO Biological Process 2018
Set type: genes annotated to a Gene Ontology biological process

Genes (46):
- bmper (BMP binding endothelial regulator)
- camsap1b (calmodulin regulated spectrin associated protein 1b)
- cfap20 (cilia and flagella associated protein 20)
- disc1 (DISC1 scaffold protein)
- dll4 (delta like canonical Notch ligand 4)
- enpp2 (ectonucleotide pyrophosphatase/phosphodiesterase 2)
- fitm2 (fat storage inducing transmembrane protein 2)
- gbx1 (gastrulation brain homeobox 1)
- gdnfa (glial cell derived neurotrophic factor a)
- git2a (GIT ArfGAP 2a)
- hdac4 (histone deacetylase 4)
- hif1aa (hypoxia inducible factor 1 subunit alpha a)
- hif1ab (hypoxia inducible factor 1 subunit alpha b)
- lypd6 (LY6/PLAUR domain containing 6)
- marchf5l (membrane-associated ring finger (C3HC4) 5, like)
- nme2b
- nrp1a (neuropilin 1a)
- parp3 (poly (ADP-ribose) polymerase family, member 3)
- plcg1 (phospholipase C, gamma 1)
- prkd1 (protein kinase D1)
- prok1 (prokineticin 1)
- prok2 (prokineticin 2)
- qrich1 (glutamine-rich 1)
- rbm24a (RNA binding motif protein 24a)
- s1pr1 (sphingosine-1-phosphate receptor 1)
- sfrp5 (secreted frizzled-related protein 5)
- si:ch211-173p18
- si:ch211-266o15
- slc3a2a (solute carrier family 3 member 2a)
- slc3a2b (solute carrier family 3 member 2b)
- smyd2a (SET and MYND domain containing 2a)
- strip1 (striatin interacting protein 1)
- tmem184a (transmembrane protein 184a)
- tspan12 (tetraspanin 12)
- twsg1b (twisted gastrulation BMP signaling modulator 1b)
- vash1 (vasohibin 1)
- vash2 (vasohibin 2)
- vegfaa (vascular endothelial growth factor Aa)
- vhl (von Hippel-Lindau tumor suppressor)
- wnt2bb (wingless-type MMTV integration site family, member 2Bb)
- wtip (WT1 interacting protein)
- zeb1a (zinc finger E-box binding homeobox 1a)
- zeb1b (zinc finger E-box binding homeobox 1b)
- zmym2 (zinc finger, MYM-type 2)
- zmym4.1 (zinc finger MYM-type containing 4, tandem duplicate 1)
- zranb1b (zinc finger, RAN-binding domain containing 1b)

Set: regulation of anatomical structure morphogenesis (GO:0022603)
